Organism: Homo sapiens
Source: Harmonizome dataset DisGeNET Gene-Disease Associations
Set type: disease
Association: gene-disease associations curated from genetic association studies
Measurement: genetic association by data aggregation from genome-wide association and other genetic association studies

Genes (16):
FREM2 CHRNG LRP2 FRAS1 MTM1 IGHMBP2 GLI3 ZFPM2 WFS1 PIK3CA TRIP4 DNAJC19 CHN1 STRA6 PLOD3 ASNS

Gene set: Diaphragmatic Eventration
Link: https://www.disgenet.org/browser/0/1/0/C0011981
